# Abnormal circulating selenium concentration

Organism: Homo sapiens
Source: Human Phenotype Ontology gene annotations

Any deviation from the normal circulating concentration of selenium.

Genes with this phenotype in their diseases (3):
- COL7A1 (collagen type VII alpha 1 chain): Autosomal recessive generalized dystrophic epidermolysis bullosa, severe form (ORPHA:79408, occasional); Autosomal recessive generalized dystrophic epidermolysis bullosa, intermediate form (ORPHA:89842, very frequent)
- MMP1 (matrix metallopeptidase 1): Autosomal recessive generalized dystrophic epidermolysis bullosa, severe form (ORPHA:79408, occasional)
- SECISBP2 (SECIS binding protein 2): Short stature-delayed bone age due to thyroid hormone metabolism deficiency (ORPHA:171706, occasional)

Genes in whose patients this phenotype was looked for and not seen (1):
- EEFSEC (eukaryotic elongation factor, selenocysteine-tRNA specific): neurodevelopmental disorder with progressive spasticity and brain abnormalities (OMIM:621102, 0/3)

Further genes annotated to more specific terms (1):
TRU-TCA1-1

Identifier: HP:0031903
Synonyms: Abnormal serum selenium concentration
Parent terms: is a Abnormal circulating organic compound concentration
Child terms with annotated genes: Decreased circulating selenium concentration (1)
